LIN54 (lin-54 DREAM MuvB core complex component)
Homo sapiens, ChEA3 tissue library, skin

Content: genes co-expressed with the factor in samples of this tissue

Co-expressed genes (300):
TMTC3, ESCO2, PYROXD1, CAPN7, SUZ12, GALNT4, ERBIN, CIMIP5, CEP44, ARL13B, MIS18BP1, ACTR3, RP5-828K20.1, SLC16A7, HAUS3, SMC2, BCLAF1, LIN7C, GNAI3, INIP, ZNF148, C2orf69, MCPH1, CALM2, RPL21P10,
RAB21, DCK, MBNL1, CEP97, BARD1, HMGN2, BCAP29, EVI5, PLEKHA2, SGO2, VAPA, ZNF675, SLC35F5, TSLIG2, FAM161A, ZNF765, SYAP1, USP16, OGFRL1, ACBD5, MED13, RAB18, FAM161B, BRIP1, MED23,
GAPVD1, DPP8, CUL5, SCLT1, AKAP5, PRKAA1, THAP5, HNRNPR, CCNH, LNPK, HAT1, RC3H1, RB1, NHLRC2, PEX13, EIF4E, FGFR1OP2, SDE2, FIGNL1, GTF2A1, PM20D2, REST, WDR76, SENP1, HMGN1P10,
LSM11, CCDC186, KIF5B, RPS20P4, HPSE, EML5, LYRM7, GINS3, ERI1, SVIP, TVP23C, RIF1, UBA6, KIF3A, NOSTRIN, DTWD2, ZNF644, PPTC7, CPEB4, AFG2A, SHOC2, GPR82, XRN1, SMIM15, NR1D2,
HSP90AA4P, USP33, CEP57L1, NUP50, CNOT7, KRR1, STAM2, KATNBL1, SLF2, APPL1, KIF11, UGCG, DEK, GPATCH11, ZNF543, TCF23, SLC25A40, CENPC, AGGF1P3, SSR1, LRRC58, BPNT2, GABPB2, RP11-108K3.5, MTFMT,
NEDD1, MARCHF7, BMP2K, RP11-558O12.1, SLC60A2, CFAP97, UBE2V2, RPL38P3, RP11-585K6.2, RPL12P38, TMED7, SLC35A2, ZNF829, HNRNPH1, EIF1AX, RPL22P11, KCNAB1, GATC, FANCM, ZFX, MOB1B, CUL3, AP4E1, DHX57, NIN,
FEM1C, KRT18P21, POLB, AC096649.1, ATAD2, HYCC2, SIGLEC14, GOLIM4, ZNF624, HOOK3, ZNF430, PAQR3, BRCA2, CILK1, RPS6KB1, RPL7AP3, DNAJB14, OSBPL11, SEPTIN7, FOXN2, FER, SENP7, DDX3X, FBXO33, SERTAD4,
LARP4, PPIAP15, PPP1R12A, RP11-344H11.5, SREK1IP1, RP11-244J10.1, TOR1AIP2, RP11-742D12.1, PUS10, GNG12, CRLF3, LPP, CTDSPL2, CIP2A, NDUFA5, KLHL8, KIF18A, CTB-47B11.1, PI4K2B, TENT4B, PTMAP3, BZW1, RPL32P28, RP11-466F5.3, CDC27,
WDR36, ZMYM4, SREK1, CNKSR3, CDC73, RBL1, FAM91A1, KRT18P38, STIL, KIF20B, CTD-2651B20.5, HELLS, OBI1, RPL23AP91, SMC4, LRRC57, RUFY2, SLC25A30, CKAP2L, SPC25, SASS6, AC093142.2, ZMPSTE24, G2E3, TMEM65,
CEP135, KLB, BAZ1A, POU5F2, KNL1, CPEB3, H3C9P, ANLN, NUP107, CHM, ZNF548, ALG10B, SHCBP1, RO60, STRN3, CSNK1A1, RSBN1L, SUCO, BRI3BP, DNAAF10, FCAR, RP11-302F12.1, PHOX2A, BRIX1, PDS5B,
EAF1, AK9, MANEA, TRPM7, FAABTP, APC, PRPS2, UBE2D3, ATG3, CENPL, MTMR6, NOTO, RP11-266L9.1, KLHL15, KCNE1, ECT2, RP11-311D14.1, INTS2, ABHD18, CFAP418, NGLY1, RPL12P26, QKI, DMC1, PGGT1B,
SCN3B, MIER1, RPL36AP21, COMMD2, CLINT1, TMEM106B, GEN1, ALG10, KMT2E, DPY19L4, PARP11, ZRANB3, KCTD18, ACKR2, THUMPD2, ATF7IP2, CFAP74, PUS7L, SLC25A46, CTD-2272G21.2, METTL15, RP11-356M20.2, PHC3, E2F8, PURB
